# developmental and epileptic encephalopathy 92

Organism: Mus musculus
Source: Alliance of Genome Resources disease annotations
Evidence codes: IEA electronic annotation

A developmental and epileptic encephalopathy characterized by onset of seizures in infancy or early childhood, global developmental delay and variable intellectual disability that has material basis in heterozygous mutation in the GABRB2 gene on chromosome 5q34.

Associated genes (1):
- Gabrb2 (gamma-aminobutyric acid type A receptor subunit beta 2): implicated via orthology, IEA based on GABRB2 (Hsa)

Identifier: DOID:0080471
Synonyms: DEE92; IECEE2; infantile or early childhood epileptic encephalopathy 2
Parent terms: is a autosomal dominant disease; is a developmental and epileptic encephalopathy
